# nonpapillary renal cell carcinoma (part 2 of 2)

Organism: Rattus norvegicus
Source: Rat Genome Database disease ontology annotations
Evidence codes: ISO sequence orthology; ISS sequence or structural similarity

A hereditary renal cell carcinoma that has material basis in a loss of 3p13-pter sequences.

Genes annotated directly: ISO from ClinVar, continued:
Foxp3, Foxp4, Foxr1, Fras1, Frmd4a, Frmd7, Frmpd4, Fry, Fryl, Fsip1, Fsip2, Ftsj1, Fuca1, Fundc1, Fundc2, Furin, Fus, Fxn, Fxr1, Fxyd1, Fxyd3, Fxyd4, Fxyd5, Fyb2, Fyco1,
Fzd3, Fzr1, G3bp1, G3bp2, G6pc3, Gaa, Gabarap, Gabarapl1, Gabarapl2, Gabbr1, Gabbr2, Gabra3, Gabre, Gabrg1, Gabrp, Gabrr2, Gad1, Gadd45g, Gak, Gal3st2, Gale, Galns, Galnt11, Galnt15, Galnt18,
Galt, Ganab, Gapdh, Gapvd1, Garin1a, Garnl3, Garre1, Gars1, Gas2l1, Gas6, Gask1a, Gata1, Gatad1, Gba2, Gba3, Gbe1, Gbp3, Gbp4, Gbp5, Gcfc2, Gclc, Gcnt1, Gcsh, Gdap2, Gde1,
Gdf15, Gdi1, Gdi2, Gdpd2, Gemin5, Gemin8, Get4, Gfap, Gfm1, Gfod2, Gfpt1, Gfpt2, Gfus, Gga2, Ggcx, Ggps1, Ggt7, Gid4, Gigyf1, Gigyf2, Gimap7, Gin1, Gipc3, Gjb1, Gk5,
Glb1, Glb1l, Glcci1, Gldn, Glg1, Gli1, Gli3, Glis3, Glmn, Glod5, Glp1r, Glra1, Glra2, Glra3, Glrx, Glrx3, Glrx5, Gls, Gltpd2, Glul, Glyr1, Gmcl1, Gmpr, Gmpr2, Gmps,
Gna14, Gnai2, Gnai3, Gnaq, Gnas, Gnb1, Gnb2, Gng7, Gnl2, Gnl3, Gnl3l, Gnpat, Gnpda1, Golga1, Golga2, Golga3, Golga4, Golga7, Golgb1, Golim4, Golm1, Golm2, Golph3, Gon4l, Gorasp2,
Gosr1, Got1, Gpat3, Gpatch1, Gpbar1, Gpbp1l1, Gpc3, Gpc4, Gpc6, Gpd1l, Gpd2, Gpi, Gpkow, Gpm6a, Gpm6b, Gpn3, Gpnmb, Gpr107, Gpr137, Gpr143, Gpr155, Gpr156, Gpr39, Gpr63, Gpr85,
Gpx4, Gramd1a, Gramd1c, Gramd2b, Gramd4, Grb14, Greb1l, Grhl1, Grhl2, Gria4, Grid2, Grid2ip, Grik5, Grip2, Gripap1, Grk2, Grk4, Grk5, Grk6, Grm1, Grm3, Grm7, Grm8, Grpel1, Grpr,
Grsf1, Gsdmc, Gse1, Gsk3b, Gstcd, Gstm1, Gstm4, Gstp1, Gtf2a2, Gtf2b, Gtf2ird1, Gtf3c6, Gtpbp10, Gtpbp2, Gtpbp4, Guca1b, Gucy1a1, Gucy1b1, Gucy2f, Guf1, Gulp1, Gusb, Gxylt2, Gyg1, Gypc,
H2az2, Hacd2, Hacd3, Hace1, Hacl1, Hadh, Haghl, Hapln1, Hapln2, Hapln3, Has2, Haus2, Haus7, Havcr1, Hbp1, Hccs, Hcfc2, Hcn3, Hdac1, Hdac11, Hdac2, Hdac4, Hdac5, Hdac6, Hdac7,
Hdac8, Hdac9, Hdc, Hdgf, Hdhd5, Hdx, Heatr1, Heatr3, Heatr5a, Heatr5b, Heatr6, Hectd1, Hectd3, Hecw2, Heg1, Helq, Hepacam2, Heph, Herc1, Herc3, Herpud1, Herpud2, Hexb, Hexd, Hexim2,
Hey2, Hfm1, Hgd, Hgs, Hhatl, Hhla2, Hibch, Hid1, Hilpda, Hip1, Hipk2, Hivep2, Hivep3, Hk3, Hltf, Hm13, Hmbs, Hmcn1, Hmg20b, Hmga2, Hmgb2, Hmgb3, Hmgcll1, Hmgcs1, Hmgn1,
Hmgn2, Hmgn3, Hmgn5, Hmgxb3, Hmmr, Hnmt, Hnrnpa2b1, Hnrnpa3, Hnrnpk, Hnrnpl, Hnrnpm, Hnrnpr, Hnrnpul1, Hook1, Hook2, Hook3, Hopx, Hoxa11, Hoxa2, Hoxb1, Hoxd3, Hoxd9, Hp1bp3, Hpcal1, Hpgd,
Hpgds, Hpn, Hprt1, Hps3, Hps5, Hpse2, Hrob, Hs6st2, Hs6st3, Hsd11b2, Hsd17b10, Hsd17b12, Hsd17b14, Hsd17b4, Hsf1, Hsf4, Hsp90aa1, Hsp90ab1, Hsp90b1, Hspa12a, Hspa12b, Hspa4l, Hspa5, Hspa8, Hspb1,
Hspbap1, Hspbp1, Hspg2, Htatip2, Htatsf1, Htr2c, Htra1, Htra2, Htt, Huwe1, Hyal1, Hycc1, Hycc2, Hykk, Iars1, Iba57, Ibtk, Ica1, Ica1l, Icam1, Ice1, Ide, Idh3b, Idh3g, Ido2,
Iffo2, Ifi27, Ifi27l2a, Ifi35, Ifih1, Ifnar1, Ifngr1, Ifrd1, Ifrd2, Ift122, Ift172, Ift27, Ift38, Ift43, Igbp1, Igdcc4, Igf1r, Igf2r, Igfbp2, Igsf21, Igsf5, Igsf9, Igsf9b, Ik, Ikbkg,
Ikzf1, Il11ra1, Il13ra1, Il13ra2, Il15, Il17rb, Il17re, Il18rap, Il1b, Il1rap, Il1rapl2, Il22ra1, Il23a, Il3ra, Il4r, Il9r, Ilf2, Ilk, Ilkap, Impa1, Impact, Ino80d, Inpp4a, Inpp4b, Inpp5b,
Inpp5j, Inppl1, Insc, Insig1, Insyn1, Ints1, Ints13, Ints15, Ints3, Ints6, Ints6l, Ints7, Ints8, Ints9, Ip6k1, Ipo13, Ipo5, Ipo8, Ipo9, Ipp, Iqcf3, Iqcn, Iqgap2, Iqgap3, Iqsec1,
Irag1, Irak1, Irak2, Irak3, Irak4, Ireb2, Irf1, Irf2, Irf5, Irs1, Irx1, Islr, Islr2, Isoc2a, Isyna1, Itch, Itfg1, Itfg2, Itga1, Itga10, Itga2, Itga9, Itgae, Itgav, Itgax,
Itgb1, Itgb1bp2, Itgb2, Itgb3bp, Itgb6, Itgb8, Itih4, Itih5, Itih6, Itk, Itm2a, Itm2b, Itpa, Itpk1, Itpr1, Itpr3, Itprid1, Itprid2, Ivns1abp, Jcad, Jph1, Jph3, Jpt1, Jrk, Jrkl,
Jtb, Jup, Kalrn, Kansl1, Kansl1l, Kansl2, Kat2a, Kat2b, Kat6a, Kat7, Kazn, Kbtbd11, Kcmf1, Kcnd1, Kcnip3, Kcnn3, Kcnq1, Kcnq3, Kcnq4, Kcns1, Kcnt1, Kcnt2, Kcp, Kctd18, Kctd3,
Kctd5, Kctd7, Kctd8, Kdelr2, Kdm1b, Kdm3a, Kdm3b, Kdm4c, Kdm5a, Kdm5b, Kdm5d, Kdr, Kdsr, Keap1, Khdc4, Khdrbs1, Khk, Khsrp, Kiaa0232, Kiaa0319, Kiaa0825, Kiaa1191, Kiaa1210, Kiaa1549, Kiaa1671,
Kidins220, Kif11, Kif12, Kif13b, Kif14, Kif15, Kif1b, Kif1c, Kif21a, Kif21b, Kif23, Kif24, Kif27, Kif3c, Kif4a, Kif5b, Kif5c, Kif6, Kifc1, Kifc2, Kifc3, Klc1, Klc3, Klc4, Klf10,
Klf2, Klf4, Klf8, Klhdc8b, Klhl10, Klhl12, Klhl13, Klhl15, Klhl17, Klhl20, Klhl24, Klhl30, Klhl31, Klhl32, Klhl36, Klhl38, Klhl4, Klhl5, Klhl7, Klhl8, Klk11, Kmt2a, Kmt2b, Kmt2c, Kmt2e,
Kmt5c, Kndc1, Kng1, Knl1, Knstrn, Kntc1, Kpna1, Kpna2, Kpna4, Kpnb1, Kri1, Krit1, Krt18, Krt7, Krt8, Krtcap2, Ksr2, Ktn1, Kyat3, L1cam, L2hgdh, L3mbtl3, Lage3, Lair1, Lama2,
Lama3, Lama4, Lamb1, Lamb2, Lamb3, Lamc1, Lamc2, Lamp2, Lamtor2, Lamtor3, Lancl2, Lancl3, Laptm4b, Lars1, Lars2, Las1l, Lat, Lats1, Lbr, Lca5, Lce1m, Lck, Lclat1, Lcn10, Lcn2,
Lcorl, Lcp1, Letm1, Lgals3, Lgals3bp, Lgals4, Lgals8, Lgalsl, Lgmn, Lgr4, Lhfpl1, Lhx6, Lhx9, Lig1, Lig3, Lilrb4, Lima1, Limch1, Limd2, Lims1, Lin37, Lin54, Lin7a, Litaf, Llgl2,
Lman1, Lman2, Lmbr1, Lmbr1l, Lmbrd2, Lmcd1, Lmna, Lmo7, Lmod1, Lmx1b, Lnpep, Lonp1, Lonrf3, Loxl2, Loxl3, Lpar4, Lpcat1, Lpcat2, Lpcat4, Lpgat1, Lrch1, Lrch2, Lrch3, Lrch4, Lrfn3,
Lrfn5, Lrig1, Lrig2, Lrp1, Lrp10, Lrp1b, Lrp3, Lrp6, Lrpap1, Lrpprc, Lrr1, Lrrc14, Lrrc34, Lrrc40, Lrrc69, Lrrc74a, Lrrc8a, Lrrfip2, Lrsam1, Lrwd1, Lsamp, Lsg1, Lsm1, Lsm2, Lsm4,
Lsm8, Lsp1, Lta4h, Ltap1, Ltb4r, Ltbr, Ltf, Ltn1, Ltv1, Luc7l1, Luzp1, Luzp4, Ly96, Lyar, Lypd6b, Lypla2, Lyplal1, Lysmd4, Macf1, Macrod1, Macrod2, Macroh2a2, Mad2l1bp, Maea, Mageb16,
Maged1, Maged2, Magi1, Magi2, Magi3, Magix, Magoh, Magohb, Magt1, Maip1, Malsu1, Maml1, Maml3, Man2a1, Man2b1, Man2b2, Man2c1, Mansc4, Maoa, Maob, Map1s, Map2, Map2k2, Map2k3, Map2k5,
Map3k14, Map3k15, Map3k2, Map3k21, Map3k5, Map4, Map4k2, Map4k3, Map4k5, Map7, Map7d1, Map7d2, Map7d3, Mapk1, Mapk10, Mapk12, Mapk14, Mapk8ip3, Mapk9, Mapkap1, Mapkapk2, Mapkapk3, Mapt, Marchf10, Marchf2,
Marchf6, Marchf7, Marcksl1, Marveld3, Mast2, Mast4, Mat2b, Matn2, Matr3, Max, Maz, Mbd1, Mbd2, Mbd5, Mbnl3, Mbp, Mbtps1, Mbtps2, Mcam, Mcc, Mccc1, Mcf2, Mcm3ap, Mcm6, Mcm9,
Mcmbp, Mcmdc2, Mcoln2, Mcph1, Mcrs1, Mctp1, Mctp2, Mcts1, Mdh2, Mdn1, Me1, Mecp2, Med14, Med23, Med24, Med28, Med4, Megf8, Mei1, Meis1, Meis3, Melk, Men1, Meox2, Mep1b,
Mertk, Mest, Metap1, Metap1d, Metap2, Metrnl, Mettl21a, Mettl22, Mettl24, Mettl3, Mettl4, Mettl5, Mettl8, Mfap2, Mfap3, Mff, Mfge8, Mfn1, Mfsd12, Mfsd4b2, Mgp, Mgrn1, Mgst2, Mgst3, Mia2,
Mia3, Mical2, Micall1, Micu3, Mid1, Mid1ip1, Mid2, Miga2, Mill1, Mink1, Minpp1, Mios, Mip, Misp, Mitf, Mix23, Mkln1, Mknk1, Mknk2, Mkx, Mlh3, Mlip, Mmel1, Mmgt1, Mmp1,
Mmp11, Mmp7, Mms19, Mmut, Mnda, Mob3b, Mobp, Mog, Morc3, Morc4, Morf4l1, Morf4l2, Morn5, Mospd1, Mospd2, Mov10, Moxd1, Mpdu1, Mpdz, Mphosph6, Mphosph9, Mpl, Mpo, Mpp1, Mpp7,
Mpst, Mrc2, Mro, Mroh5, Mrpl1, Mrpl14, Mrpl16, Mrpl18, Mrpl23, Mrpl30, Mrpl38, Mrpl43, Mrpl44, Mrpl53, Mrpl9, Mrps10, Mrps15, Mrps18a, Mrps2, Mrps22, Mrps23, Mrps35, Mrps9, Ms4a7, Msh4,
Msi1, Msi2, Msl3, Msn, Msr1, Msrb2, Mtch2, Mtdh, Mterf3, Mterf4, Mtf2, Mtfp1, Mtfr1, Mtfr1l, Mthfd1, Mthfr, Mtif2, Mtmr1, Mtmr10, Mtmr14, Mtmr3, Mtmr4, Mtmr7, Mtnr1a, Mtor,
Mtpap, Mtr, Mtrex, Mtrf1, Mtrr, Mtss1, Mtss2, Mttp, Mtus1, Mtx2, Muc16, Muc20, Muc4, Muc6, Mul1, Mus81, Mvp, Mx1, Mxd3, Mxd4, Mxra8, Mycbp2, Mycbpap, Myh10, Myh14,
Myh9, Myl12a, Myl3, Myl6, Mylk, Mynn, Myo10, Myo16, Myo18b, Myo19, Myo1b, Myo1f, Myo1h, Myo5a, Myo5b, Myo6, Myo7b, Myo9a, Myo9b, Myof, Myom2, N4bp3, Naa10, Naa15, Naa16,
Naa25, Naa35, Naaladl2, Nab1, Nabp1, Naca, Nae1, Naf1, Nagk, Naip6, Nalcn, Nalf2, Nap1l1, Nap1l4, Napepld, Nasp, Nat1, Nat10, Nav2, Naxd, Naxe, Nbas, Nbeal1, Nbeal2, Ncam1,
Ncapd2, Ncapd3, Ncapg, Ncaph, Ncaph2, Nceh1, Nck2, Nckap5, Nckap5l, Ncoa1, Ncoa2, Ncoa6, Ncoa7, Ncor1, Ncor2, Ncr3, Ncstn, Nde1, Ndnf, Ndor1, Ndrg2, Ndrg3, Ndrg4, Ndufa1, Ndufa13,
Ndufa5, Ndufa6, Ndufa8, Ndufa9, Ndufb5, Ndufb8, Ndufc1, Ndufs7, Ndufv2, Nectin3, Nectin4, Nedd4, Nedd9, Negr1, Neil3, Nek1, Nek11, Nek3, Nek4, Nek6, Nelfa, Nelfe, Nemf, Nemp2, Neo1,
Neu1, Neurl4, Nexn, Nfasc, Nfatc2ip, Nfib, Nfix, Nfkb2, Nfkbie, Nfkbil1, Nfrkb, Nherf1, Nhlh1, Nhs, Nhsl2, Nid2, Nin, Ninj1, Nipbl, Nipsnap1, Nipsnap2, Nit1, Nkap, Nkrf, Nle1,
Nlgn1, Nlgn3, Nln, Nlrc3, Nlrc5, Nlrx1, Nmd3, Nme4, Nme5, Nme7, Nmral1, Nmt2, Nnt, Nob1, Nod1, Nol3, Nol4l, Nol6, Nol7, Nom1, Nono, Nop10, Nop53, Nop56, Nop58,
Nop9, Nos1, Nos3, Nosip, Notch2, Nova1, Nox1, Noxa1, Npas2, Npat, Npc1l1, Npdc1, Npepps, Npl, Npm1, Npnt, Npr1, Nprl2, Npy5r, Nr1d2, Nr1i3, Nr2c1, Nr2c2, Nr2e1, Nr2f1,
Nr2f6, Nr3c2, Nr4a3, Nrbp1, Nrbp2, Nrdc, Nrg1, Nrg2, Nrip1, Nrk, Nrm, Nsa2, Nsd1, Nsd2, Nsd3, Nsdhl, Nsmaf, Nsmce1, Nsun2, Nsun3, Nsun4, Nsun6, Nt5c1a, Nt5c2, Nt5dc2,
Nt5dc3, Nt5m, Ntmt1, Ntng1, Ntsr1, Nub1, Nubp1, Nubp2, Nubpl, Nucb1, Nucb2, Nucleolin, Nudc, Nudcd1, Nudt11, Nudt12, Nudt16, Nudt16l1, Nuf2, Nufip1, Nup153, Nup155, Nup188, Nup205, Nup210l,
Nup214, Nup62cl, Nup88, Nup98, Nupr1, Nvl, Nxf1, Nxf3, Nxnl2, Nxph4, Nxt2, Nyx, Obscn, Obsl1, Ociad1, Odad3, Odc1, Odf2, Odf2l, Odr4, Oga, Ogdhl, Ogfod3, Ogfrl1, Oip5,
Olfm2, Olfml3, Opa1, Ophn1, Oplah, Orc2, Orc3, Orc5, Ormdl2, Osbpl11, Osbpl1a, Osbpl3, Osbpl9, Osgin2, Osmr, Ostm1, Otogl, Otud4, Otud5, Otud6b, Otulin, Otulinl, Oxa1l, Oxnad1, Oxr1,
P2ry10, P3h3, P4htm, Pabir2, Pabir3, Pabpc1, Pabpc4, Pabpc5, Pacs1, Padi4, Paip1, Pak1, Pak1ip1, Pak2, Pak3, Pals2, Pam, Pank1, Papln, Papola, Papolg, Pappa, Pappa2, Papss1, Papss2,
Pard3, Parn, Parp1, Parp12, Parp14, Parp2, Parp4, Parp8, Parp9, Pars2, Pasd1, Pask, Patj, Patl1, Pax8, Paxbp1, Pbdc1, Pbx1, Pbx2, Pbxip1, Pcbp2, Pcbp4, Pcdh11x, Pcdh12, Pcdh18,
Pcdh19, Pcgf3, Pcid2, Pck1, Pclo, Pcm1, Pcnp, Pcnt, Pcnx3, Pcnx4, Pcolce, Pcsk5, Pcyox1l, Pcyt1a, Pcyt1b, Pdcd11, Pdcd4, Pdcd5, Pdcd6ip, Pde10a, Pde11a, Pde3b, Pde4b, Pde4d, Pde4dip,
Pde5a, Pde6d, Pde7b, Pde9a, Pdhb, Pdhx, Pdia6, Pdk1, Pdk2, Pdk3, Pdk4, Pdlim5, Pdlim7, Pdp1, Pdpn, Pdpr, Pds5a, Pdxdc1, Pdzd11, Pdzd2, Pdzd4, Pdzrn3, Peg10, Peli1, Pelp1,
Per1, Pes1, Pex14, Pex19, Pex5l, Pfdn5, Pfkfb1, Pfkfb3, Pfkl, Pfkp, Pfn2, Pgap6, Pgf, Pgk1, Pgm1, Pgm2, Pgm3, Pgm5, Pgp, Pgrmc1, Pgrmc2, Phc2, Phex, Phf10, Phf12,
Phf19, Phf20l1, Phf21a, Phf3, Phf6, Phf8, Phkb, Phldb1, Phldb2, Phpt1, Phtf1, Pi4k2a, Pi4ka, Picalm, Pidd1, Piezo1, Pigo, Pigq, Pigr, Pigu, Pih1d1, Pik3c2b, Pik3c3, Pik3ca, Pik3cb,
Pik3cd, Pik3r1, Pik3r2, Pikfyve, Pilra, Pim2, Pin4, Pip, Pip4k2a, Pip5k1b, Pira2, Pisd, Pithd1, Pitpna, Pitpnb, Pitpnm2, Pitrm1, Piwil1, Pja1, Pja2, Pjvk, Pkd1, Pkhd1l1, Pkm, Pkn1,
Pkn2, Pkp2, Pla2g4c, Pla2g4d, Pla2g4f, Pla2r1, Plaa, Plaat3, Plac1, Plag1, Plb1, Plcb1, Plcb4, Plce1, Plcg2, Plch1, Plcl2, Plcxd1, Pld2, Pld5, Plekha1, Plekha3, Plekha5, Plekha8, Plekhb2,
Plekhd1, Plekhg2, Plekhg3, Plekhj1, Plekhm2, Plin3, Plin4, Plk1, Plk4, Plod2, Plp2, Plpbp, Plpp1, Plppr1, Plppr4, Plrg1, Pls1, Plscr1, Plxdc1, Plxnb1, Plxnb2, Plxnb3, Pm20d2, Pmvk, Pnck,
Pnisr, Pnkp, Pnma3, Pnn, Pnp, Pnpla1, Pnpla3, Pnpla4, Pnpla7, Poc5, Podn, Pof1b, Pofut2, Pogz, Pola1, Pola2, Polb, Pold2, Pold3, Poldip2, Pole3, Pole4, Polm, Polq, Polr1a,
Polr2a, Polr2b, Polr2c, Polr2e, Polr2g, Polr3b, Polr3d, Polr3gl, Pop1, Postn, Potefam1l1, Pou2f2, Ppa1, Ppa2, Pparg, Ppargc1a, Ppargc1b, Ppef1, Ppfia1, Ppfia3, Ppfia4, Ppia, Ppie, Ppif, Ppig,
Ppih, Ppil2, Ppil3, Ppil6, Ppm1a, Ppm1b, Ppm1f, Ppm1g, Ppm1j, Ppm1k, Ppox, Ppp1cb, Ppp1r12a, Ppp1r12b, Ppp1r13l, Ppp1r14b, Ppp1r14c, Ppp1r15a, Ppp1r36, Ppp1r3f, Ppp1r9a, Ppp1r9b, Ppp2ca, Ppp2cb, Ppp2r2a,
Ppp2r3a, Ppp2r3b, Ppp2r5a, Ppp2r5c, Ppp2r5e, Ppp3ca, Ppp3cb, Ppp3r1, Ppp4c, Ppp4r1, Ppp4r3a, Ppp4r3b, Ppp6c, Ppp6r1, Ppp6r2, Ppt1, Pqbp1, Prcc, Prdm10, Prdm12, Prdm14, Prdm15, Prdm2, Prdm5, Prdx1,
Prdx2, Prdx3, Prdx4, Preb, Prf1, Prickle1, Prickle3, Prkaa1, Prkaa2, Prkag2, Prkcb, Prkcd, Prkci, Prkx, Prodh1, Proser1, Prox1, Prpf19, Prpf3, Prpf4, Prpf40a, Prpf4b, Prpf6, Prpf8, Prps1,
Prps2, Prrc2a, Prrc2b, Prrc2c, Prrg1, Prrg2, Prss12, Prss23, Prune2, Prx, Psap, Psen2, Psip1, Psma4, Psmb2, Psmb4, Psmb8, Psmc4, Psmc5, Psmc6, Psmd10, Psmd12, Psmd14, Psmd2, Psmd4,
Psmd5, Psmd6, Psmd8, Psme2, Psme3, Psme4, Psmg2, Ptbp1, Ptbp2, Ptcd3, Ptchd1, Ptchd4, Ptgds, Ptges2, Ptges3, Ptgfrn, Ptgr1, Ptgr2, Ptgs2, Pth1r, Ptk2, Ptk2b, Ptk7, Ptn, Ptov1,
Ptpa, Ptpn1, Ptpn12, Ptpn18, Ptpn2, Ptpn3, Ptpn4, Ptpn7, Ptprc, Ptprd, Ptprg, Ptprk, Ptprn, Ptprs, Pttg1ip, Pudp, Pum2, Pum3, Pusl1, Pvalb, Pwwp3a, Pwwp3b, Pxdn, Pxk, Pycr2,
Pycr3, Pygm, Pygo1, Pyroxd1, Qdpr, Qrfpr, Qser1, Qtrt1, Qtrt2, R3hdm1, R3hdm4, Rab10, Rab11fip1, Rab11fip4, Rab14, Rab17, Rab18, Rab19, Rab25, Rab26, Rab34, Rab37, Rab38, Rab3a, Rab3b,
Rab3gap1, Rab3il1, Rab40b, Rab6b, Rab8b, Rab9a, Rab9b, Rabep1, Rabep2, Rabgap1, Rabgap1l, Rabl6, Rack1, Rad17, Rad23b, Rad52, Rad9a, Radil, Radx, Raf1, Rai2, Ralgapa2, Ralgapb, Ralgds, Ramp1,
Ranbp17, Ranbp3, Ranbp3l, Ranbp9, Rap1a, Rap1gap, Rap2c, Rapgef2, Rapgef3, Rapgef4, Rapgef5, Rarres2, Rars1, Rasef, Rasgef1b, Rasgef1c, Rasgrf2, Rasgrp2, Rasgrp3, Rassf6, Rb1cc1, Rbbp6, Rbbp7, Rbfox2, Rbm10,
Rbm18, Rbm22, Rbm26, Rbm3, Rbm39, Rbm41, Rbm45, Rbm46, Rbm6, Rbms3, Rbmx, Rbmx2, Rbp7, Rbpms, Rc3h1, Rc3h2, Rcbtb1, Rcbtb2, Rcc1, Rchy1, Rcn1, Rcn2, Rcor3, Rdh10, Recql4,
Recql5, Rela, Relb, Relch, Reln, Renbp, Reps1, Reps2, Resf1, Retnlb, Retreg2, Retsat, Rev3l, Rexo1, Rfc1, Rfc2, Rfk, Rfng, Rft1, Rfx3, Rfx5, Rgl1, Rgl2, Rgl3, Rgn,
Rgs10, Rgs11, Rgs12, Rgs14, Rgs18, Rgs20, Rgs3, Rgs7, Rhbdd2, Rhbdl2, Rhbg, Rhcg, Rhd, Rhobtb1, Rhoc, Rhot1, Rhot2, Rhou, Ribc1, Ric1, Rif1, Rilp, Rimbp2, Rin2, Rin3,
Ripk2, Ripor1, Ripor2, Rlf, Rlim, Rmnd5b, Rnase6, Rnf10, Rnf121, Rnf123, Rnf126, Rnf128, Rnf130, Rnf14, Rnf144a, Rnf170, Rnf182, Rnf187, Rnf19a, Rnf19b, Rnf20, Rnf207, Rnf213, Rnf220, Rnf25,
Rnf38, Rnf39, Rnf40, Rnf44, Rngtt, Rnh1, Rnmt, Rnpep, Ro60, Rock1, Rock2, Ropn1l, Ror2, Rp2, Rpa1, Rpain, Rpf1, Rpf2, Rpl10, Rpl10a, Rpl18, Rpl19, Rpl22l1, Rpl24, Rpl27,
Rpl3, Rpl30, Rpl31, Rpl32, Rpl37, Rpl38, Rpl39, Rpl4, Rpl41, Rpl7a, Rplp0, Rpn1, Rpp30, Rps12, Rps13, Rps14, Rps16, Rps24, Rps4x, Rps4x-ps13, Rps5, Rps6, Rps6ka1, Rps6ka2, Rps6ka6,
Rps6kb1, Rps6kc1, Rptor, Rpusd2, Rpusd3, Rpusd4, Rragb, Rragc, Rrbp1, Rreb1, Rrm1, Rrm2b, Rs1, Rsbn1l, Rsph14, Rspo3, Rsrc1, RT1-A2, RT1-Ba, RT1-Bb, RT1-CE16, RT1-CE5, RT1-Db1, RT1-DMb, RT1-Ha,
RT1-Hb-ps1, Rtcb, Rtl4, Rtl9, Rtn4, Rufy3, Rundc1, Rundc3b, Runx1t1, Rusf1, Ruvbl2, Rwdd3, Rwdd4, Rybp, Ryr1, Ryr2, S100a6, S100z, S1pr1, Sack1e, Sack1h, Sacm1l, Safb, Safb2, Sall1,
Samd1, Samd10, Samd11, Samd13, Samhd1, Samtor, Sanbr, Sap30bp, Sar1b, Sardh, Sars2, Sart1, Sash1, Sash3, Sat1, Satb1, Satl1, Saxo1, Saxo2, Saxo6, Sbf1, Sbf2, Sbno2, Sc5d, Scaf11,
Scaf8, Scamp1, Scap, Scaper, Scfd1, Scfd2, Scgb1d2, Scgb2a1, Scin, Sclt1, Scmh1, Scml1, Scml2, Scml4, Scn11a, Scn1a, Scn3a, Scn5a, Scnn1a, Scnn1g, Scoc, Scp2, Scpep1, Scrib, Sctr,
Scyl1, Sdad1, Sdc1, Sdccag8, Sdf4, Sdk1, Sdk2, Sdr39u1, Sds, Sdsl, Sec14l1, Sec16a, Sec22a, Sec23ip, Sec24c, Sec31a, Sec62, Secisbp2, Secisbp2l, Sel1l, Sel1l3, Selenbp1, Selenof, Selenoo, Sem1,
Sema3b, Sema3d, Sema3f, Sema4a, Sema4d, Sema4f, Sema5b, Sema6a, Sema6b, Sema6c, Senp2, Senp6, Senp7, Sepsecs, Septin11, Septin2, Septin6, Septin8, Serhl2, Serinc1, Serinc2, Serinc3, Serpina5, Serpina7, Serpinb2,
Serpini1, Sesn3, Sestd1, Setd2, Setd3, Setd5, Setd7, Setdb1, Setx, Sf1, Sf3b1, Sfi1, Sfswap, Sft2d1, Sftpb, Sfxn1, Sfxn3, Sfxn4, Sfxn5, Sgcb, Sgf29, Sgip1, Sgk1, Sgk2, Sgo1,
Sgpl1, Sgsm3, Sgta, Sh2b3, Sh2d5, Sh3bgrl, Sh3bp1, Sh3d19, Sh3glb2, Sh3kbp1, Sh3pxd2a, Sh3pxd2b, Sh3rf2, Sh3tc1, Shc1, Shc2, Shc3, Shd, Shf, Shld2, Shmt2, Shoc1, Shox1, Shq1, Shroom2,
Shroom4, Shtn1, Sigirr, Sike1, Simc1, Sinhcaf, Sipa1, Sipa1l1, Sipa1l2, Sipa1l3, Sirt2, Ska3, Skap2, Skic2, Skic8, Skp1, Slain2, Slc10a3, Slc12a6, Slc12a7, Slc12a8, Slc12a9, Slc14a1, Slc14a2, Slc15a3,
Slc16a1, Slc16a10, Slc16a2, Slc17a2, Slc18a2, Slc19a1, Slc1a4, Slc1a5, Slc22a15, Slc22a25, Slc22a5, Slc23a2, Slc25a10, Slc25a13, Slc25a14, Slc25a33, Slc25a39, Slc25a4, Slc25a40, Slc25a43, Slc25a5, Slc25a5-ps11, Slc25a53, Slc26a4, Slc26a6,
Slc26a7, Slc27a4, Slc27a5, Slc27a6, Slc29a1, Slc2a10, Slc2a13, Slc2a4, Slc2a6, Slc2a8, Slc2a9, Slc30a9, Slc34a1, Slc35a2, Slc35b3, Slc35b4, Slc35d4, Slc35f1, Slc35f2, Slc35f3, Slc35f6, Slc36a2, Slc36a4, Slc37a2, Slc37a3,
Slc38a11, Slc38a5, Slc38a7, Slc39a10, Slc39a11, Slc39a13, Slc39a14, Slc39a4, Slc3a1, Slc41a3, Slc43a1, Slc43a2, Slc44a1, Slc44a2, Slc44a3, Slc44a4, Slc45a4, Slc4a1, Slc4a2, Slc4a3, Slc4a4, Slc4a5, Slc4a7, Slc4a9, Slc50a1,
Slc5a11, Slc66a1, Slc66a2, Slc66a3, Slc68a1, Slc6a12, Slc6a14, Slc6a17, Slc6a20a, Slc6a6, Slc6a8, Slc6a9, Slc75a1, Slc7a10, Slc7a2, Slc7a3, Slc7a5, Slc7a8, Slc7a9, Slc9a1, Slc9a7, Slc9a8, Slc9a9, Slco2a1, Slco4c1,
Slf1, Slirp, Slit3, Slitrk2, Slitrk4, Slitrk6, Slk, Slmap, Sltm, Smap2, Smarca1, Smarca4, Smarca5, Smarcad1, Smarcc1, Smarcd3, Smc1a, Smc3, Smc5, Smchd1, Smdt1, Smg1, Smg5, Smim20, Smim29,
Smim7, Smo, Smpd1, Smpdl3b, Smpx, Sms, Smurf2, Smyd2, Smyd3, Smyd5, Snai1, Snapc3, Snd1, Snrnp200, Snrnp40, Snrpc, Snrpe, Snx1, Snx12, Snx13, Snx14, Snx17, Snx18, Snx19, Snx2,
Snx24, Snx27, Snx30, Snx4, Snx5, Snx6, Snx7, Snx9, Sobp, Socs6, Sorbs2, Sorbs3, Sorcs2, Sorl1, Sos2, Sox13, Sp100, Sp140, Sp4, Spag1, Spag16, Spag4, Spag6, Spag9, Sparc,
Sparcl1, Spast, Spata16, Spata25, Spata2L, Spata6, Spats2, Spcs3, Spdya, Spef2, Speg, Spen, Spidr, Spin1, Spink5, Spint1, Spint2, Spire1, Spire2, Spmip4, Spocd1, Spon1, Spon2, Spopl, Spp1,
Sppl2a, Sppl3, Spred2, Spry3, Spryd7, Sptbn1, Sptbn2, Sptbn4, Sptbn5, Sptlc2, Spx, Sqstm1, Srcin1, Srd5a1, Srebf2, Srek1ip1, Srf, Srgap1, Sri, Srm, Srp14, Srp72, Srpk3, Srpra, Srpx,
Srpx2, Srrm1, Srsf11, Srsf3, Srsf4, Srsf7, Ssbp1, Ssbp2, Ssbp3, Ssbp4, Ssc5d, Ssh2, Ssr4, Sstr1, Ssuh2, Ssx1, St13, St14, St3gal4, St7l, Stab1, Stac, Stag2, Stag3, Stambpl1,
Stap1, Stap2, Stard3nl, Stard8, Stat1, Stat4, Stat6, Steap2, Steap4, Steep1, Stim1, Sting1, Stk10, Stk11ip, Stk26, Stk32a, Stk38, Stk39, Stk40, Stom, Stoml1, Stox2, Stpg2, Strap, Strip1,
Strn, Strn4, Sts, Stt3a, Stt3b, Stx11, Stx18, Stxbp2, Stxbp3, Stxbp5, Styx, Styxl1, Suclg2, Sugp2, Sulf1, Sulf2, Sumf2, Sumo1, Supt16h, Supt5h, Supt7l, Surf6, Susd4, Susd6, Suv39h1,
Suv39h1-ps1, Svep1, Svil, Syap1, Sycp2, Sycp3l1, Syde2, Syn1, Syn2, Syn3, Syne1, Syne2, Synj2, Syp, Syt17, Syt2, Syt6, Sytl3, Sytl4, Sytl5, Szt2, Tab2, Tab3, Tac1, Tacc1,
Tacc2, Taf11, Taf1b, Taf1c, Taf2, Taf7l, Tafazzin, Tagln2, Tamalin, Tamm41, Tanc2, Taok2, Taok3, Tapbp, Tapbpl, Tapt1, Tarbp1, Tarbp2, Tars1, Tars2, Tasl, Tasor, Tatdn2, Tax1bp1, Tbc1d1,
Tbc1d13, Tbc1d15, Tbc1d19, Tbc1d2, Tbc1d20, Tbc1d23, Tbc1d25, Tbc1d2b, Tbc1d31, Tbc1d4, Tbc1d5, Tbc1d8, Tbc1d9, Tbc1d9b, Tbca, Tbcb, Tbcd, Tbck, Tbl1x, Tbl3, Tbrg4, Tbx18, Tbx19, Tbx21, Tbx22,
Tbx4, Tceal3, Tceal9, Tceanc, Tceanc2, Tcerg1, Tcf12, Tcf19, Tcf25, Tcf7, Tcirg1, Tctn2, Tctn3, Tdg, Tdrd7, Tdrd9, Tdrkh, Tead2, Tecr, Tek, Tenm1, Tenm3, Tenm4, Tent2, Tent5a,
Tent5d, Terb2, Terf1, Tes, Tesmin, Tet1, Tet3, Tex11, Tex12, Tex2, Tex261, Tfam, Tfb1m, Tfe3, Tfeb, Tfg, Tg, Tgds, Tgfbi, Tgfbr3, Tgfbrap1, Tgm1, Tgoln2, Tgs1, Thada,
Thap4, Thoc2, Thoc6, Thrap3, Thrb, Thsd4, Thsd7a, Thsd7b, Thumpd2, Tia1, Tigd4, Timd4, Timm17a, Timm17b, Timm50, Timm8a1, Tinag, Tjap1, Tjp1, Tjp2, Tjp3, Tkfc, Tkt, Tktl1, Tle1,
Tle2, Tle4, Tle5, Tlk1, Tll2, Tln1, Tlr4, Tlr7, Tlr9, Tm2d3, Tm6sf1, Tm9sf2, Tm9sf4, Tmbim4, Tmbim6, Tmc1, Tmc4, Tmc8, Tmcc1, Tmco1, Tmco4, Tmed5, Tmed9, Tmem101, Tmem106b,
Tmem120a, Tmem127, Tmem129, Tmem131, Tmem132c, Tmem134, Tmem141, Tmem147, Tmem14a, Tmem14c, Tmem150a, Tmem161b, Tmem164, Tmem167a, Tmem168, Tmem171, Tmem175, Tmem181, Tmem182, Tmem184c, Tmem185a, Tmem186, Tmem201, Tmem216, Tmem218,
Tmem219, Tmem225, Tmem234, Tmem245, Tmem248, Tmem25, Tmem255a, Tmem259, Tmem260, Tmem273, Tmem33, Tmem35a, Tmem38b, Tmem47, Tmem50b, Tmem52b, Tmem54, Tmem63a, Tmem65, Tmem71, Tmem87a, Tmem87b, Tmem98, Tmlhe, Tmprss11a,
Tmprss4, Tmsb15b2, Tmtc1, Tmtc3, Tmtc4, Tmx1, Tmx4, Tnc, Tnfrsf11a, Tnfrsf14, Tnfrsf19, Tnfrsf1a, Tnfrsf21, Tnfsf8, Tnik, Tnk2, Tnks, Tnmd, Tnn, Tnpo1, Tnr, Tnrc18, Tnrc6a, Tns1, Tns3,
Tns4, Tnxb, Tob1, Toe1, Tom1, Tomm70, Tonsl, Top2a, Top2b, Topbp1, Topors, Tor1aip1, Tor2a, Tp53bp1, Tp53i13, Tpcn1, Tpcn2, Tpd52l1, Tpd52l2, Tph1, Tpm2, Tpm3, Tpmt, Tpp2, Tppp,
Tpsg1, Tpst2, Tra2b, Traf3ip3, Traf7, Tram1, Trank1, Trap1, Trappc8, Trhde, Trim2, Trim23, Trim24, Trim25, Trim26, Trim28, Trim33, Trim42, Trim55, Trim69, Trim7, Trim72, Trim8, Trim9, Triobp,
Trip11, Trip12, Trip6, Trmo, Trmt11, Trmt13, Trmt1l, Trmt2b, Trmt6, Trmt9b, Trnau1ap, Tro, Trpc1, Trpc4ap, Trpc5, Trpm3, Trpm4, Trpm5, Trpm6, Trpm7, Trpv4, Trrap, Trub2, Tsacc, Tsc1,
Tsc22d3, Tsga10, Tsnaxip1, Tspan14, Tspan15, Tspan17, Tspan2, Tspan3, Tspan33, Tspan5, Tspan6, Tspan7, Tspan9, Tspyl2, Tsr2, Tsr3, Tstd1, Ttbk1, Ttc1, Ttc12, Ttc13, Ttc22, Ttc32, Ttc39a, Ttc39b,
Ttc39c, Ttc5, Ttc8, Ttf2, Ttll11, Ttll12, Ttll7, Ttyh1, Ttyh3, Tubd1, Tube1, Tubgcp2, Tufm, Tulp1, Tulp4, Tusc3, Tut7, Twist2, Twnk, Txlna, Txlng, Txndc12, Txndc15, Txndc17, Txnrd3,
Tyk2, Tyro3, Tyw5, U2af1, U2af1l4, U2af2, U2surp, Uaca, Uap1, Uba1, Uba2, Uba3, Uba52, Uba6, Ubap1, Ube2a, Ube2c, Ube2d2, Ube2d3, Ube2j1, Ube2v2, Ube3c, Ube3d, Ube4b, Ubl7,
Ublcp1, Ubn1, Ubn2, Ubqln1, Ubr1, Ubr2, Ubr5, Ubtd2, Ubxn1, Ubxn4, Uchl5, Uckl1, Ucp3, Uevld, Ufc1, Ufd1, Ufl1, Ufm1, Ufsp2, Uggt1, Uggt2, Ugp2, Ugt2b7, Ugt3a1, Uhrf2,
Uimc1, Ulk2, Ulk3, Ulk4, Umodl1, Unc119, Unc13a, Unc13b, Unc45a, Unc5c, Unc5cl, Unc5d, Unc80, Unk, Upf1, Upp1, Uprt, Uqcrb, Uri1, Urod, Usf1, Ushbp1, Uso1, Usp11, Usp14,
Usp19, Usp20, Usp21, Usp24, Usp25, Usp30, Usp33, Usp34, Usp38, Usp39, Usp4, Usp40, Usp46, Usp47, Usp48, Usp49, Usp5, Usp51, Usp53, Usp54, Usp7, Usp8, Usp9y, Ust, Utp14a,
Utp15, Utp20, Utp25, Utrn, Uty, Uxs1, Uxt, Vac14, Vamp4, Vamp7, Vamp8, Vars2, Vat1l, Vav2, Vav3, Vax2, Vbp1, Vcf2, Vcp, Vdac1, Vdac3, Vegfa, Vegfb, Veph1, Vgll1,
Vill, Vim, Virma, Vit, Vldlr, Vma21, Vps13c, Vps13d, Vps16, Vps18, Vps28, Vps35, Vps39, Vps45, Vps4a, Vps52, Vps54, Vps8, Vrk2, Vsig1, Vsig4, Vsig8, Vstm4, Vtcn1, Vwa5b1,
Vwc2, Vwde, Vwf, Was, Wasf1, Washc3, Washc4, Wasl, Wbp11, Wbp4, Wdfy1, Wdfy3, Wdfy4, Wdpcp, Wdr13, Wdr26, Wdr27, Wdr3, Wdr35, Wdr4, Wdr41, Wdr43, Wdr44, Wdr45, Wdr46,
Wdr47, Wdr5, Wdr54, Wdr59, Wdr6, Wdr64, Wdr7, Wdr75, Wdr81, Wdr82, Wdr90, Wdr91, Wdr97, Wdtc1, Wfdc1, Wfdc17, Wfdc2, Whr1, Wipf1, Wipf2, Wipi2, Wnk1, Wnk2, Wnk3, Wnk4,
Wnt9a, Wrn, Wwc3, Wwox, Wwp2, Xdh, Xiap, Xirp1, Xirp2, Xkr9, Xpc, Xpnpep1, Xpnpep2, Xpo6, Xpo7, Xpot, Xpr1, Xrcc5, Xrn2, Xrra1, Xtbd1, Ybx1, Ybx2, Ybx3, Yeats4,
Yipf5, Yipf6, Ythdc1, Ythdc2, Ythdf2, Ythdf3, Ywhaz, Zan, Zbtb10, Zbtb14, Zbtb25, Zbtb34, Zbtb43, Zbtb49, Zbtb8os, Zc3h12b, Zc3h12d, Zc3h14, Zc3h15, Zc3h7a, Zc3h7b, Zc4h2, Zcchc17, Zcchc2, Zcchc7,
Zcwpw2, Zdhhc15, Zdhhc2, Zdhhc20, Zdhhc21, Zdhhc23, Zdhhc3, Zdhhc9, Zeb2, Zer1, Zfand2b, Zfand6, Zfat, Zfc3h1, Zfhx3, Zfp11, Zfp142, Zfp148, Zfp157, Zfp182, Zfp185, Zfp212, Zfp213, Zfp219, Zfp251,
Zfp26, Zfp276, Zfp280c, Zfp280d, Zfp282, Zfp317, Zfp326, Zfp330, Zfp36, Zfp366, Zfp385b, Zfp385d, Zfp39, Zfp410, Zfp414, Zfp426, Zfp449, Zfp451, Zfp470, Zfp512, Zfp512b, Zfp513, Zfp521, Zfp523, Zfp57,
Zfp574, Zfp608, Zfp618, Zfp622, Zfp628, Zfp638, Zfp644, Zfp687, Zfp688, Zfp69, Zfp692, Zfp706, Zfp711, Zfp75d, Zfp92, Zfp951, Zfpm1, Zfr2, Zfx, Zfyve1, Zfyve16, Zfyve9, Zgrf1, Zic3, Zkscan5,
Zmat1, Zmat2, Zmiz2, Zmym1, Zmym2, Zmym3, Zmym4, Zmynd10, Znf16-ps1, Znf48, Znf81, Znhit1, Znhit3, Znhit6, Znrf2, Zranb2, Zranb3, Zrsr2, Zscan18, Zswim2, Zswim7, Zswim8, Zxdc, Zzef1, Zzz3

Identifier: DOID:0050387
Parent terms: is a hereditary renal cell carcinoma
